Disease: ACTH-independent macronodular adrenal hyperplasia 2
Species: Xenopus laevis
Database: Alliance of Genome Resources disease annotations
Description: An ACTH-independent macronodular adrenal hyperplasia that has material basis in a combination of autosomal dominant and second hit somatic mutation in the ARMC5 gene on chromosome 16p11.2.
Identifier: DOID:0111624
Synonyms: AIMAH2; macronodular adrenal hyperplasia 2; primary macronodular adrenal hyperplasia
Parent terms: is a ACTH-independent macronodular adrenal hyperplasia; is a Cushing Syndrome
Evidence codes: IEA electronic annotation

Associated genes (1):
- armc5.L (armadillo repeat containing 5 L homeolog): implicated via orthology, IEA based on ARMC5 (Hsa)
